EXOC7 (Homo sapiens): relations recorded in curated interaction databases

EXOC7 interacts with ABI2 (IntAct/BioGRID) [PMID 28514442, 33961781]; AKTIP (IntAct/BioGRID/HPRD) [PMID 16169070]; ANGPT4 (BioGRID) [PMID 33961781]; APEX1 (BioGRID) [PMID 28986522]; ARFGEF2 (BIND/IntAct/HPRD) [PMID 15705715]; ARMC5 (BioGRID) [PMID 35687106]; ARPC1A (HPRD) [PMID 17086175]; BAP1 (BioGRID) [PMID 35446349]; BBS1 (IntAct/BioGRID) [PMID 18000879]; BBS2 (IntAct/BioGRID) [PMID 18000879]; BBS4 (IntAct/BioGRID) [PMID 18000879]; BBS7 (IntAct) [PMID 18000879]; BTNL9 (BioGRID) [PMID 33961781]; C3orf18 (BioGRID) [PMID 33961781]; C9orf78 (BioGRID) [PMID 35241646]; CA14 (IntAct/BioGRID) [PMID 26186194, 28514442, 33961781]; CAVIN1 (IntAct/BioGRID) [PMID 28514442, 33961781]; CCDC85B (IntAct/BioGRID/HPRD) [PMID 16189514]; CCHCR1 (IntAct/BioGRID) [PMID 32296183]; CCNF (BioGRID) [PMID 36114006]; CD274 (BioGRID) [PMID 26186194]; CD40 (BioGRID) [PMID 33961781]; CD70 (BioGRID) [PMID 33961781]; CDC5L (IntAct/BioGRID) [PMID 17043677, 20467437, 31413325]; CDC73 (BioGRID) [PMID 27462432].
EXOC7 interacts with CFTR (IntAct/BioGRID) [PMID 26618866, 36012204]; CLEC16A (BioGRID) [PMID 36538041]; CLUAP1 (BioGRID) [PMID 29615496]; COG6 (IntAct/BioGRID) [PMID 28514442, 33961781]; COMTD1 (BioGRID) [PMID 33961781]; CT55 (IntAct/BioGRID) [PMID 32296183]; CUL3 (BioGRID) [PMID 35563538]; CXCR4 (BioGRID) [PMID 33961781]; DISC1 (IntAct/BioGRID) [PMID 17043677, 31413325]; DLG3 (BioGRID) [PMID 12738960]; DSN1 (IntAct/BioGRID) [PMID 26186194, 28514442, 33961781]; DTNBP1 (IntAct/BioGRID) [PMID 17043677, 26186194, 28514442, 33961781]; EFNB1 (BioGRID) [PMID 33961781]; EGFR (IntAct/BioGRID) [PMID 23956138, 25594178, 25754235]; EGLN3 (BioGRID) [PMID 26972000]; EPHA1 (IntAct/BioGRID) [PMID 28514442, 33961781]; ESR2 (BioGRID) [PMID 29509190]; EXOC1 (IntAct/BioGRID/HPRD) [PMID 9655500, 27173435, 28514442, 33961781, 35831314]; EXOC2 (IntAct/BioGRID/HPRD) [PMID 9655500, 14525976, 22939629, 26344197, 27173435, 35831314]; EXOC3 (IntAct/BioGRID/HPRD) [PMID 9655500, 26344197, 27173435, 28514442, 33961781, 35831314]; EXOC3L1 (BioGRID) [PMID 33961781]; EXOC4 (IntAct/DIP/BioGRID/HPRD) [PMID 9655500, 12544826, 12687004, 12738960, 21241894, 22939629 and 4 more]; EXOC5 (IntAct/BioGRID/HPRD) [PMID 9655500, 22939629, 26344197, 27173435, 35831314]; EXOC6 (IntAct/BioGRID) [PMID 26344197, 27173435, 28514442, 33961781, 35831314]; EXOC6B (IntAct/BioGRID) [PMID 26344197, 27173435, 33961781].
EXOC7 interacts with EXOC8 (IntAct/BioGRID/HPRD) [PMID 9655500, 26344197, 27173435, 28514442, 33961781, 35831314]; FBXO28 (IntAct/BioGRID) [PMID 32296183]; FCGRT (IntAct/BioGRID) [PMID 28514442, 33961781]; FPR1 (BioGRID) [PMID 33961781]; GPR17 (BioGRID) [PMID 33961781]; GPR182 (BioGRID) [PMID 33961781]; GPR45 (BioGRID) [PMID 33961781]; GRIN2B (BioGRID) [PMID 12738960]; GYPA (BioGRID) [PMID 33961781]; H2AC4 (BioGRID) [PMID 27248496]; H2AC8 (BioGRID) [PMID 27248496]; H2BC3 (BioGRID) [PMID 27248496]; H4C1 (BioGRID) [PMID 27248496]; H4C11 (BioGRID) [PMID 27248496]; H4C12 (BioGRID) [PMID 27248496]; H4C13 (BioGRID) [PMID 27248496]; H4C14 (BioGRID) [PMID 27248496]; H4C15 (BioGRID) [PMID 27248496]; H4C16 (BioGRID) [PMID 27248496]; H4C2 (BioGRID) [PMID 27248496]; H4C3 (BioGRID) [PMID 27248496]; H4C4 (BioGRID) [PMID 27248496]; H4C5 (BioGRID) [PMID 27248496]; H4C6 (BioGRID) [PMID 27248496]; H4C8 (BioGRID) [PMID 27248496].
EXOC7 interacts with H4C9 (BioGRID) [PMID 27248496]; HGS (IntAct/BioGRID/HPRD) [PMID 16189514, 25416956]; HNRNPU (IntAct/BioGRID) [PMID 30021884]; IFT20 (IntAct/BioGRID/HPRD) [PMID 16189514, 25416956, 33961781]; IFT57 (IntAct/BioGRID) [PMID 26186194, 28514442, 33961781]; IL1R2 (IntAct/BioGRID) [PMID 28514442, 33961781]; INSYN1 (BioGRID) [PMID 33961781]; KDM1A (IntAct/BioGRID) [PMID 32296183]; KIF5B (BioGRID) [PMID 22939629]; KIFC3 (IntAct/BioGRID) [PMID 32296183]; KXD1 (IntAct/BioGRID/HPRD) [PMID 16189514, 32296183, 33961781]; LAPTM4B (IntAct) [PMID 25594178]; LDOC1 (IntAct) [PMID 31515488]; LMBR1L (BioGRID) [PMID 31073040]; MOV10 (BioGRID) [PMID 22658674]; MSGN1 (IntAct/BioGRID) [PMID 32296183]; NPTN (BioGRID) [PMID 33961781]; NRIP1 (IntAct) [PMID 35914814]; NTRK1 (BioGRID) [PMID 25921289]; NUP62 (BioGRID) [PMID 33961781]; NXF1 (BioGRID) [PMID 22658674]; ODAD1 (BioGRID) [PMID 33961781]; OLIG2 (IntAct) [PMID 35914814]; PKNOX1 (IntAct) [PMID 35914814]; PLEKHA4 (BioGRID) [PMID 31091453].
EXOC7 interacts with PLEKHF2 (IntAct/BioGRID) [PMID 32296183]; PNKD (IntAct/BioGRID) [PMID 26186194, 28514442]; POC1B (IntAct/BioGRID) [PMID 28514442, 33961781]; PRG4 (HPRD) [PMID 9655500]; PRPF19 (IntAct/BioGRID/HPRD) [PMID 16189514, 21639856]; RAB11A (BioGRID) [PMID 34079125]; RALA (HPRD) [PMID 11406615]; RALY (IntAct/BioGRID) [PMID 32296183]; RAMAC (BioGRID) [PMID 26344197]; RHOQ (BioGRID/HPRD) [PMID 12687004]; RIGI (BioGRID) [PMID 32513696]; RIOX2 (BioGRID) [PMID 26344197]; RPL37 (BioGRID) [PMID 35831314]; RTN4IP1 (IntAct/BioGRID/HPRD) [PMID 16189514]; S100A6 (BioGRID) [PMID 33961781]; SAPCD2 (IntAct/BioGRID) [PMID 32296183]; SCN2B (IntAct/BioGRID) [PMID 26186194, 28514442, 33961781]; SEMA4C (BioGRID) [PMID 33961781]; SEPTIN2 (HPRD) [PMID 12544826]; SEPTIN4 (HPRD) [PMID 12544826]; SEPTIN6 (HPRD) [PMID 12544826]; SHMT2 (BioGRID) [PMID 22658674]; SIGLECL1 (IntAct/BioGRID) [PMID 28514442, 33961781]; SLC16A11 (IntAct) [PMID 28666119]; SMARCE1 (IntAct/BioGRID) [PMID 25416956].
EXOC7 interacts with SNAPIN (IntAct/BioGRID) [PMID 32296183]; SNW1 (IntAct/BioGRID) [PMID 20467437]; SPG11 (IntAct); SSC5D (IntAct/BioGRID) [PMID 25416956, 32296183]; STX11 (IntAct/BioGRID) [PMID 28514442, 33961781]; TACSTD2 (BioGRID) [PMID 33961781]; TBK1 (BioGRID) [PMID 28716898]; TCP10L3 (BioGRID) [PMID 33961781]; TM4SF5 (BioGRID) [PMID 33961781]; TNFSF13B (IntAct/BioGRID) [PMID 30833792]; TPM1 (BioGRID) [PMID 33961781]; TRAF3 (IntAct) [PMID 34591642]; TRAF4 (BioGRID) [PMID 25416956]; TRIM54 (IntAct/BioGRID) [PMID 32296183]; TRIM67 (BioGRID) [PMID 36215168]; TSKS (IntAct/BioGRID) [PMID 28514442, 33961781]; TUBG1 (HPRD) [PMID 12544826]; UNC93B1 (IntAct/BioGRID) [PMID 30833792]; USHBP1 (IntAct/BioGRID/HPRD) [PMID 16189514, 32296183]; YAE1 (IntAct/BioGRID) [PMID 32296183]; ZC3H14 (IntAct/BioGRID/HPRD) [PMID 16189514]; ZRANB1 (BioGRID) [PMID 35944360].
EXOC7 is in a complex with EXOC1 (IntAct/CORUM) [PMID 11493706, 14681455, 22420621, 25964651, 26240175]; EXOC2 (IntAct/CORUM) [PMID 11493706, 14681455, 22420621, 25964651, 26240175]; EXOC3 (IntAct/CORUM) [PMID 11493706, 14681455, 22420621, 25964651, 26240175]; EXOC4 (IntAct/CORUM) [PMID 11493706, 14681455, 22420621, 25964651, 26240175]; EXOC5 (IntAct/CORUM) [PMID 11493706, 14681455, 22420621, 25964651, 26240175]; EXOC6 (IntAct/CORUM) [PMID 11493706, 14681455, 22420621, 25964651, 26240175]; EXOC6B (IntAct) [PMID 14681455, 22420621, 26240175]; EXOC8 (IntAct/CORUM) [PMID 11493706, 14681455, 22420621, 25964651, 26240175].